# Delta24-sterol reductase activity

Organism: Bos taurus
Source: Gene Ontology annotations
Aspect: molecular function
Evidence codes: IEA electronic annotation

Catalysis of the reaction: NADP+ + 5-alpha-cholest-7-en-3-beta-ol = NADPH + H+ + 5-alpha-cholesta-7,24-dien-3-beta-ol.

Genes annotated directly (1):
- DHCR24 (24-dehydrocholesterol reductase): enables, IEA

Identifier: GO:0050614
Synonyms: D24-sterol reductase activity
Parent terms: is a oxidoreductase activity, acting on the CH-CH group of donors, NAD or NADP as acceptor
